Compound: BRETYLIUM
Species: Homo sapiens
Database: Probes & Drugs

Targets (8):
- ADRB1 (adrenoceptor beta 1): antagonist
- ATP1A1 (ATPase Na+/K+ transporting subunit alpha 1): inhibitor
- CHRM1 (cholinergic receptor muscarinic 1): biochemical pActivity 4.95
- CYP2D6 (cytochrome P450 family 2 subfamily D member 6 (gene/pseudogene)): biochemical pActivity 4.5
- CYP3A4 (cytochrome P450 family 3 subfamily A member 4): biochemical pActivity 5.8
- LMNA (lamin A/C): biochemical pActivity 7.15
- SLC6A2 (solute carrier family 6 member 2): substrate; drug target
- THPO (thrombopoietin): biochemical pActivity 4.9
